DG(20:1(11Z)/18:1(11Z)/0:0)
Homo sapiens, Harmonizome dataset HMDB Metabolites of Enzymes

Link: http://www.hmdb.ca/metabolites/HMDB07391
Set type: metabolite
Association: protein-metabolite associations by manual literature curation
Measurement: association by literature curation

Genes (120):
PRKCH, PNPLA4, MYO9B, UNC13B, PLCD3, PRKCQ, PRKCG, AWAT2, CDS2, PLCG2, PLCE1, TNS2, KSR1, PLCB2, DGKK, PITPNM1, PCYT1A, PLEKHM1P1, CIT, DGKB, CEL, UNC13A, PRKD2, DGKZ, CDS1,
DGAT2L6, ARAF, RASSF5, CHN1, DAGLB, PRKCE, GAL3ST1, RASGRP4, ROCK2, PLEKHM1, VAV1, TRPC3, AWAT1, PRKCZ, LIPC, DGKQ, PNLIPRP3, RAF1, DGKD, MOGAT2, CHPT1, PRKCB, LIPE, MYO9A, DAGLA,
PNPLA2, DGAT2, CDC42BPA, DGKI, TRPC6, PLCB3, DGKG, AGK, PNLIPRP2, STAC2, PNPLA3, PLCD1, PLPP2, CDC42BPG, STAC, PRKCI, DGAT1, GMIP, STAC3, VAV2, RAPGEF2, VAV3, MOGAT1, PGS1, CDIPT,
PLCH2, PLCH1, ROCK1, PLCD4, RASGRP2, PNLIPRP1, RASSF1, KSR2, PLEKHM3, DGKH, PLCZ1, SGMS2, PRKD1, PNLIP, RACGAP1, SGMS1, LPL, PRKCD, TRPC7, PLPP1, UNC13C, CDC42BPB, PRKD3, LIPF, PDZD8,
PLCG1, DGKA, PLPP3, MOGAT3, RASGRP1, ARHGEF2, CHN2, RASGRP3, ARHGEF28, PLCB4, PLCB1, LIPG, DGKE, BRAF, ARHGAP45, SNTG1, PRKCA, DEF8, AKAP13, ARHGAP29
